transferase activity transferring acyl groups
Homo sapiens, miEAA, miRPathDB GO Molecular function mature

microRNAs (4):
- hsa-let-7e-3p
- hsa-miR-186-5p
- hsa-miR-571
- hsa-miR-615-3p
